glial cell development
Mus musculus, Gene Ontology annotations

The process aimed at the progression of a glial cell over time, from initial commitment of the cell to a specific fate, to the fully functional differentiated cell.

Identifier: GO:0021782
Parent terms: is a cell development; part of glial cell differentiation
Child terms with annotated genes: astrocyte development (39); oligodendrocyte development (54); microglia development (6); Schwann cell development (47); establishment of glial blood-brain barrier (2); glial cell projection elongation (3)
Aspect: biological process
Evidence codes: IMP mutant phenotype; ISO sequence orthology; ISS sequence or structural similarity

Genes annotated directly (7):
- Sox11 (SRY (sex determining region Y)-box 11): involved in, IMP PMID:20147379
- Lgi4 (leucine-rich repeat LGI family, member 4): acts upstream of or within, IMP (occurs in dorsal root ganglion; results in development of perineuronal satellite cell) PMID:21068328
- Sox4 (SRY (sex determining region Y)-box 4): involved in, IMP PMID:20147379
- Pdgfb (platelet derived growth factor subunit B): acts upstream of or within, IMP PMID:25224828
- Nfix (nuclear factor I/X): involved in, IMP PMID:23042739
- Pick1 (protein interacting with C kinase 1): involved in, ISS; ISO
- Phgdh (3-phosphoglycerate dehydrogenase): acts upstream of or within, IMP (results in development of glial cell) PMID:19114063

Further genes annotated to more specific terms (138):
C1qa, Dmd, Col6a1, Kras, Naglu, Hes5, Ano1, Olig1, Cdk5, Wasf3, Zeb2, Cadm4, Gm5849, Tlr2, Agt, Id4, B4galt5, Ski, Fpr2, Gpm6b, Lrp1, Lpar1, Erbb2, Ifngr1, Ppp3r1,
Adgrg6, Pals1, Tcf7l2, Grn, Cntf, Ntrk3, Eif2b1, Lamc3, Id2, Eif2b4, Pou3f2, Clu, Tnfrsf1a, Shh, Mios, Nkx2-2, Gfap, Map2k2, Ncmap, C5ar1, Ager, Sh3tc2, Fgfr3, Pi4ka, Nf1,
Adora2a, Ifng, Ror2, Plp1, Arhgef10, Nkx6-2, Ccdc39, Plec, Smo, Erbb3, Tlr4, Mag, Zfp488, S100a8, Ntrk2, Ckap5, App, Mxra8, Cd9, Vim, Sox10, Lamb2, Enpp1, Itgam, Map2k1,
Ilk, Dll1, Il1b, Fpr3, Eif2b2, Tppp, Mapk1, Cspg5, Hras, Eif2b5, Ascl1, Tspan2, Cntn2, Pou3f1, Tenm4, Eif2b3, Drd1, Gstp1, Nrros, Fa2h, Nrg1, Dag1, Ulk4, Prx, B4galt6,
Cntnap1, Sirt2, Kcnj10, Csf1r, Psen1, Dicer1, Ror1, Raf1, Ncstn, 9630013A20Rik, Pard3, Mdk, Sos1, Itgb4, Slc25a46, Cntn1, S100a9, Smarca4, Trem2, Nsun5, Myoc, Mapk3, Med12, Pten, Cntnap2,
Grb2, Pmp22, Sod1, Hdac11, Akt2, Myrf, Abca2, Egfr, Adam22, Ndrg1, Akt1, Ercc2, Tgfb1
